# chemical compound accumulation: increased (lysine)

Organism: Saccharomyces cerevisiae S288C
Source: Saccharomyces Genome Database phenotype annotations

Genes whose perturbation gives this phenotype (145):
- ADA2 (chromatin-binding transcription regulator ADA2): null, systematic mutation set PMID:27693354
- ADE17 (bifunctional phosphoribosylaminoimidazolecarboxamide formyltransferase/IMP cyclohydrolase ADE17): null, systematic mutation set PMID:27693354
- ADK1 (adenylate kinase ADK1): null, systematic mutation set PMID:27693354
- AFG1 (Afg1p): null, systematic mutation set PMID:27693354
- AIM22 (putative lipoate--protein ligase): null, systematic mutation set PMID:27693354
- ARL1 (Arf family GTPase ARL1): null, systematic mutation set PMID:27693354
- ASF1 (nucleosome assembly factor ASF1): null, systematic mutation set PMID:27693354
- BCH2 (Bch2p): null, systematic mutation set PMID:27693354
- BUD19 (Dubious open reading frame; unlikely to encode a functional protein, based on available experimental and comparative sequence data; not conserved in closely related Saccharomyces species; 88% of ORF overlaps the verified gene RPL39; diploid mutant displays a weak budding pattern phenotype in a systematic assay): null, systematic mutation set PMID:27693354
- BUD21 (Bud21p): null, systematic mutation set PMID:27693354
- BUD23 (18S rRNA (guanine1575-N7)-methyltransferase): null, systematic mutation set PMID:27693354
- BUD30 (Dubious open reading frame; unlikely to encode a functional protein, based on available experimental and comparative sequence data; not conserved in closely related Saccharomyces species; 96% of ORF overlaps the verified gene RPC53; diploid mutant displays a weak budding pattern phenotype in a systematic assay): null, systematic mutation set PMID:27693354
- CEM1 (fatty acid synthase CEM1): null, systematic mutation set PMID:27693354
- CIN5 (Cin5p): null, systematic mutation set PMID:27693354
- CMR1 (Cmr1p): null, systematic mutation set PMID:27693354
- CRD1 (cardiolipin synthase): null, classical genetics, intracellular levels of lysine increased by 57.94% relative to wt PMID:31672571
- CSR2 (Csr2p): null, systematic mutation set PMID:27693354
- CYC2 (oxidoreductase): null, systematic mutation set PMID:27693354
- CYC7 (cytochrome c isoform 2): null, systematic mutation set PMID:27693354
- DCC1 (Dcc1p): null, systematic mutation set PMID:27693354
- DIA2 (DNA-binding SCF ubiquitin ligase subunit DIA2): null, systematic mutation set PMID:27693354
- DIG2 (Dig2p): null, systematic mutation set PMID:27693354
- DIT2 (putative cytochrome P450): null, systematic mutation set PMID:27693354
- DUS3 (tRNA dihydrouridine synthase DUS3): null, systematic mutation set PMID:27693354
- EAF3 (Eaf3p): null, systematic mutation set PMID:27693354
- ELP4 (Elongator subunit ELP4): null, systematic mutation set PMID:27693354
- ELP6 (Elongator subunit ELP6): null, systematic mutation set PMID:27693354
- ERP4 (Erp4p): null, systematic mutation set PMID:27693354
- FHL1 (Fhl1p): null, heterozygous diploid PMID:26022127
- FLX1 (flavin adenine dinucleotide transporter FLX1): null, systematic mutation set PMID:27693354
- FMC1 (Fmc1p): null, systematic mutation set PMID:27693354
- GCV3 (glycine decarboxylase subunit H): null, systematic mutation set PMID:27693354
- GEP4 (phosphatidylglycerophosphatase): null, systematic mutation set PMID:27693354
- GIM3 (tubulin-binding prefolding complex subunit GIM3): null, systematic mutation set PMID:27693354
- GIM5 (Gim5p): null, systematic mutation set PMID:27693354
- GPA1 (guanine nucleotide-binding protein subunit alpha): null, systematic mutation set PMID:27693354
- GPD2 (glycerol-3-phosphate dehydrogenase (NAD(+)) GPD2): null, systematic mutation set PMID:27693354
- GRX2 (dithiol glutaredoxin GRX2): null, systematic mutation set PMID:27693354
- GSH2 (glutathione synthase): null, systematic mutation set PMID:27693354
- HBN1 (putative nitroreductase): null, systematic mutation set PMID:27693354
- HFA1 (acetyl-CoA carboxylase HFA1): null, systematic mutation set PMID:27693354
- HHY1 (Hhy1p): null, systematic mutation set PMID:27693354
- HIR2 (Hir2p): null, systematic mutation set PMID:27693354
- HTD2 (hydroxyacyl-thioester dehydratase HTD2): null, systematic mutation set PMID:27693354
- IKI1 (Elongator subunit IKI1): null, systematic mutation set PMID:27693354
- INO1 (inositol-3-phosphate synthase INO1): null, systematic mutation set PMID:27693354
- KRE28 (Kre28p): null, systematic mutation set PMID:27693354
- KTI11 (Kti11p): null, systematic mutation set PMID:27693354
- KTR4 (putative mannosyltransferase): null, systematic mutation set PMID:27693354
- KTR6 (putative mannosyltransferase): null, systematic mutation set PMID:27693354
- LAT1 (dihydrolipoyllysine-residue acetyltransferase): null, systematic mutation set PMID:27693354
- LEU4 (2-isopropylmalate synthase LEU4): null, systematic mutation set PMID:27693354
- LIP2 (lipoyl(octanoyl) transferase LIP2): null, systematic mutation set PMID:27693354
- LPD1 (dihydrolipoyl dehydrogenase): null, systematic mutation set PMID:27693354
- LPX1 (triglyceride lipase): null, systematic mutation set PMID:27693354
- MDJ1 (Mdj1p): null, systematic mutation set PMID:27693354
- MDM32 (Mdm32p): null, systematic mutation set PMID:27693354
- MDM36 (Mdm36p): null, systematic mutation set PMID:27693354
- MGM1 (dynamin-related GTPase MGM1): null, systematic mutation set PMID:27693354
- MIT1 (Mit1p): null, systematic mutation set PMID:27693354
- MPC2 (mitochondrial pyruvate carrier): null, systematic mutation set PMID:27693354
- MRK1 (putative serine/threonine protein kinase MRK1): null, systematic mutation set PMID:27693354
- MRPL25 (mitochondrial 54S ribosomal protein mL59 MRPL25): null, systematic mutation set PMID:27693354
- MRPL51 (mitochondrial 54S ribosomal protein mL43 MRPL51): null, systematic mutation set PMID:27693354
- MRPS9 (mitochondrial 37S ribosomal protein uS9m MRPS9): null, systematic mutation set PMID:27693354
- MTM1 (Mtm1p): null, systematic mutation set PMID:27693354
- MUS81 (Mus81p): null, systematic mutation set PMID:27693354
- NMA2 (nicotinamide-nucleotide adenylyltransferase NMA2): null, systematic mutation set PMID:27693354
- NPR3 (Npr3p): null, systematic mutation set PMID:27693354
- NTC20 (Ntc20p): null, systematic mutation set PMID:27693354
- OCA1 (putative tyrosine protein phosphatase OCA1): null, systematic mutation set PMID:27693354
- PAC10 (tubulin-binding prefolding complex subunit PAC10): null, systematic mutation set PMID:27693354
- PAU2 (seripauperin PAU2): null, systematic mutation set PMID:27693354
- PDA1 (pyruvate dehydrogenase (acetyl-transferring) subunit E1 alpha): null, systematic mutation set PMID:27693354
- PDR15 (ATP-binding cassette multidrug transporter PDR15): null, systematic mutation set PMID:27693354
- PDX1 (Pdx1p): null, systematic mutation set PMID:27693354
- PEX25 (Pex25p): null, systematic mutation set PMID:27693354
- PEX3 (Pex3p): null, classical genetics, slight increase in lysine; log2 ratio of pex3/WT = 0.28log2 ratio of pex3/WT > 0.2 PMID:41612055
- PHO2 (Pho2p): null, systematic mutation set PMID:27693354
- PHO85 (cyclin-dependent serine/threonine-protein kinase PHO85): null, systematic mutation set PMID:27693354
- PLS1 (Pls1p): null, classical genetics, increased levels of lysine relative to controls; may be due to a compensatory mechanism as a respons PMID:35563734; overexpression, classical genetics, increased levels of lysine relative to controls PMID:35563734
- PMR1 (Ca(2+)/Mn(2+)-transporting P-type ATPase PMR1): null, systematic mutation set PMID:27693354
- PRS3 (ribose phosphate diphosphokinase subunit PRS3): null, systematic mutation set PMID:27693354
- PUF6 (Puf6p): null, systematic mutation set PMID:27693354
- RAD50 (MRX complex DNA-binding subunit): null, systematic mutation set PMID:27693354
- RAD51 (recombinase RAD51): null, systematic mutation set PMID:27693354
- RAD54 (DNA-dependent ATPase RAD54): null, systematic mutation set PMID:27693354
- RAD59 (Rad59p): null, systematic mutation set PMID:27693354
- RAI1 (decapping nuclease): null, systematic mutation set PMID:27693354
- RAM1 (protein farnesyltransferase): null, systematic mutation set PMID:27693354
- RBS1 (Rbs1p): null, systematic mutation set PMID:27693354
- REI1 (Rei1p): null, systematic mutation set PMID:27693354
- RNR1 (ribonucleotide-diphosphate reductase subunit RNR1): null, systematic mutation set PMID:27693354
- ROD1 (Rod1p): null, systematic mutation set PMID:27693354
- RPL12A (60S ribosomal protein uL11 RPL12A): null, systematic mutation set PMID:27693354
- RPL13B (60S ribosomal protein eL13 RPL13B): null, systematic mutation set PMID:27693354
- RPL16A (60S ribosomal protein uL13 RPL16A): null, systematic mutation set PMID:27693354
- RPL19A (60S ribosomal protein eL19 RPL19A): null, systematic mutation set PMID:27693354
- RPP1A (ribosomal protein P1 RPP1A): null, systematic mutation set PMID:27693354
- RPP1B (ribosomal protein P1 RPP1B): null, systematic mutation set PMID:27693354
- RPS17B (40S ribosomal protein eS17 RPS17B): null, systematic mutation set PMID:27693354
- RPS18A (40S ribosomal protein uS13 RPS18A): null, systematic mutation set PMID:27693354
- SFL1 (Sfl1p): null, systematic mutation set PMID:27693354
- SFP1 (zinc-coordinating transcription factor SFP1): null, systematic mutation set PMID:27693354
- SGO1 (Sgo1p): null, systematic mutation set PMID:27693354
- SHP1 (protein phosphatase regulator SHP1): null, systematic mutation set PMID:27693354
- SIC1 (cyclin-dependent protein serine/threonine kinase inhibiting protein SIC1): null, systematic mutation set PMID:27693354
- SIR2 (NAD-dependent histone deacetylase SIR2): null, systematic mutation set PMID:27693354
- SIT4 (type 2A-related serine/threonine-protein phosphatase SIT4): null, systematic mutation set PMID:27693354
- SNF2 (SWI/SNF catalytic subunit SNF2): null, systematic mutation set PMID:27693354
- SNF6 (Snf6p): null, systematic mutation set PMID:27693354
- SOD1 (superoxide dismutase SOD1): null, classical genetics PMID:27656112
- SSN8 (cyclin-dependent protein serine/threonine kinase regulator SSN8): null, systematic mutation set PMID:27693354
- SSZ1 (ribosome-associated complex protein SSZ1): null, systematic mutation set PMID:27693354
- STE23 (metalloendopeptidase): null, systematic mutation set PMID:27693354
- TAF14 (TATA-binding protein-associated factor TAF14): null, systematic mutation set PMID:27693354
- TIF4631 (translation initiation factor eIF4G): null, systematic mutation set PMID:27693354
- TOP3 (DNA topoisomerase 3): null, systematic mutation set PMID:27693354
- UBA3 (NEDD8-activating protein UBA3): null, systematic mutation set PMID:27693354
- URM1 (ubiquitin-related modifier URM1): null, systematic mutation set PMID:27693354
- URN1 (Urn1p): null, systematic mutation set PMID:27693354
- VPS73 (putative sugar transporter): null, systematic mutation set PMID:27693354
- VSB1 (Vsb1p): overexpression, classical genetics, 3-fold increased in the total lysine pool, indicative of a role in vacuolar lysine transport PMID:42114997
- YAR1 (Yar1p): null, systematic mutation set PMID:27693354
- YBR221W-A (uncharacterized protein): null, systematic mutation set PMID:27693354
- YCL021W-A (uncharacterized protein): null, systematic mutation set PMID:27693354
- YDL041W: null, systematic mutation set PMID:27693354
- YEA6 (NAD+ transporter): null, systematic mutation set PMID:27693354
- YEL023C (uncharacterized protein): null, systematic mutation set PMID:27693354
- YGL007C-A (uncharacterized protein): null, systematic mutation set PMID:27693354
- YLR358C (uncharacterized protein): null, systematic mutation set PMID:27693354
- YLR419W (RNA helicase): null, systematic mutation set PMID:27693354
- YMR031W-A: null, systematic mutation set PMID:27693354
- YNL067W-A: null, systematic mutation set PMID:27693354
- YOL097W-A (uncharacterized protein): null, systematic mutation set PMID:27693354
- YOL107W (uncharacterized protein): null, systematic mutation set PMID:27693354
- YOR015W (uncharacterized protein): null, systematic mutation set PMID:27693354
- YOR029W (uncharacterized protein): null, systematic mutation set PMID:27693354
- YOR041C: null, systematic mutation set PMID:27693354
- YOR053W: null, systematic mutation set PMID:27693354
- YOR055W: null, systematic mutation set PMID:27693354
- YOR082C: null, systematic mutation set PMID:27693354
- YOR325W: null, systematic mutation set PMID:27693354
- YPQ1 (cationic amino acid transporter): null, systematic mutation set PMID:27693354; null, classical genetics, over-accumulation of intracellular lysine content in the null mutant, indicative of impaired lysine  PMID:42114997
- ZAP1 (Zap1p): null, systematic mutation set PMID:27693354

Parent terms: is a chemical compound accumulation: increased
